# Macrophage Activation Syndrome

Organism: Homo sapiens
Source: Harmonizome dataset DisGeNET Gene-Disease Associations
Set type: disease
Association: gene-disease associations curated from genetic association studies
Measurement: genetic association by data aggregation from genome-wide association and other genetic association studies

Genes (56):
ACR ADA ADA2 AFP ALB AMY1A AMY1B AMY1C CD163 CSF3 CXCL10 CXCL11 CXCL9 EBI3 FSTL1 GH1 GNAS GPT IFNA1 IFNA13 IFNG IL10 IL12A IL12B IL18
IL18BP IL18R1 IL1A IL1B IL1R1 IL1RN IL2 IL2RA IL6 IRF5 ISG20 LRG1 MAS1 MEFV NLRC4 NR3C2 NT5E PLG PRF1 S100A1 S100B SLC26A5 SOAT1 STXBP2 TLR4
TLR7 TLR9 TNF TNFRSF1A TNFRSF1B UNC13D

Link: https://www.disgenet.org/browser/0/1/0/C1096155
